Organism: Homo sapiens
Source: Harmonizome
Chemical-gene interactions curated from literature

xylosides: MMP9, PLAU
guanylin: CFTR, NPR3
hispidulin: MAPK1, MAPK3, SYN1
  A monomethoxyflavone that is scutellarein methylated at position 6. (Chemical Entities of Biological Interest Ontology, CHEBI_75902)
Trityl Compounds: NR1I2, NR1I3
Cephradine: SLC15A1
  A cephalosporin with a methyl substituent at position 3, and a (2R)-2-amino-2-cyclohexa-1,4-dien-1-ylacetamido substituent at position 7, of the cephem skeleton. (Chemical Entities of Biological Interest Ontology, CHEBI_3547)
CP 47497: CNR1
2-vanillin: UGT1A10, UGT1A3, UGT1A7, UGT1A8
Tropolone: COMT
  A cyclic ketone that has formula C7H6O2. (Chemical Entities of Biological Interest Ontology, CHEBI_79966)
tributyl citrate: NR1I2
Poly C: IL1B
  A polynucleotide comprised of cytidine units connected via 3'->5' phosphodiester linkages. (Chemical Entities of Biological Interest Ontology, CHEBI_84498)
Temefos: GSTP1
aleppo tannin: ODC1
Succimer: ABCC2, ALAD, CAT, TRPC5
Interferons: EPO
anacetrapib: ABCA1, ABCG1, CETP
Xanthenes: ABCB1, AHR, CYP3A4, UGT1A6
Free Radicals: ATP2A1, FXN, GAPDH, CBLIF, IFNG, PTMA
Diethyl Pyrocarbonate: ADORA1, APOB, FUT8, SLC22A12
  The diethyl ester of dicarbonic acid. (Chemical Entities of Biological Interest Ontology, CHEBI_59051)
relcovaptan: AVPR1A, CFTR
N-oleoyldopamine: CNR1, TRPV1
  A fatty amide that has formula C26H43NO3. (Chemical Entities of Biological Interest Ontology, CHEBI_31883)
Indigo Carmine: AHR, CHRNA4, CHRNB2, CYP1A1, GRIN2A
Eudragit RSPO: OPA1
Butoxamine: CASP3, CASP9, INS
estrone-3-glucuronide: KL
Cefuroxime: IL10
  A 3-(carbamoyloxymethyl)cephalosporin compound having a 7-(2Z)-2-(furan-2-yl)-2-(methoxyimino)acetamido side chain. (Chemical Entities of Biological Interest Ontology, CHEBI_3515)
CGP 56999A: MAPK1, MAPK3
Silicon: IL1B
3,4-xylidine: MPO
Linseed Oil: AKT1, ERBB2, ESR1, NCOA3
phenacyl bromide: ALDH2
  An alpha-bromoketone that has formula C8H7BrO. (Chemical Entities of Biological Interest Ontology, CHEBI_51846)

Collection: CTD Gene-Chemical Interactions
